# POTE ankyrin domain containing (POTE)

Organism: Homo sapiens
Source: HGNC gene groups

References: PMID:23841027.

Members (14):
- POTEA (POTE ankyrin domain family member A (gene/pseudogene))
- POTEB (POTE ankyrin domain family member B)
- POTEB2 (POTE ankyrin domain family member B2)
- POTEB3 (POTE ankyrin domain family member B3)
- POTEC (POTE ankyrin domain family member C)
- POTED (POTE ankyrin domain family member D)
- POTEE (POTE ankyrin domain family member E)
- POTEF (POTE ankyrin domain family member F)
- POTEG (POTE ankyrin domain family member G)
- POTEH (POTE ankyrin domain family member H)
- POTEI (POTE ankyrin domain family member I)
- POTEJ (POTE ankyrin domain family member J)
- POTEKP (POTE ankyrin domain family member K, pseudogene)
- POTEM (POTE ankyrin domain family member M)

Identifier: HGNC group 685
Parent terms: subgroup of Ankyrin repeat domain containing (ANKRD)
